# nuclear pore cytoplasmic filaments

Organism: Macaca mulatta
Source: Gene Ontology annotations
Aspect: cellular component
Evidence codes: IBA biological aspect of ancestor; IEA electronic annotation

Filamentous extensions on cytoplasmic face of the nuclear pore complex (NPC). In S. cerevisiae, Nup159p, Nup82p, and Nup42p contribute to the cytoplasmic filaments. In vertebrates, Nup358 is a major component.

Genes annotated directly (3):
- GLE1 (GLE1 RNA export mediator): part of, IBA
- NUP98 (nucleoporin 98 and 96 precursor): part of, IBA
- RANBP2 (RAN binding protein 2): part of, IEA

Identifier: GO:0044614
Synonyms: cytoplasmic fibers of the NPC; cytoplasmic fibers of the nuclear pore complex
Parent terms: is a nuclear protein-containing complex; part of nuclear pore
